carbohydrate transport
Escherichia coli K-12, Gene Ontology annotations

The directed movement of carbohydrate into, out of or within a cell, or between cells, by means of some agent such as a transporter or pore. Carbohydrates are a group of organic compounds based of the general formula Cx(H2O)y.

Identifier: GO:0008643
Parent terms: is a transport
Child terms with annotated genes: oligosaccharide transport (20); polysaccharide transport (9); carbohydrate transmembrane transport (111)
Aspect: biological process
Evidence codes: IDA direct assay; IEA electronic annotation; IGI genetic interaction; IMP mutant phenotype; NAS non-traceable author statement; TAS traceable author statement

Genes annotated directly (8):
- glvC (putative PTS enzyme II component GlvC): acts upstream of or within, TAS PMID:8019415
- idnT (L-idonate/5-ketogluconate/gluconate transporter): acts upstream of or within, IDA PMID:9119199
- lacY (lactose permease): acts upstream of or within, IMP PMID:5541536 | involved in, IMP PMID:22202176; IEA
- malE (maltose ABC transporter periplasmic binding protein): acts upstream of or within, IGI with lamB, malF, malG, malK PMID:2155217 | involved in, IEA
- sgcA (putative PTS enzyme IIA component SgcA): involved in, NAS PMID:1100608
- sgcB (putative PTS enzyme IIB component SgcB): involved in, NAS PMID:1100608
- sgcC (putative PTS enzyme IIC component SgcC): involved in, NAS PMID:1100608
- yiaO (2,3-diketo-L-gulonate:Na(+) symporter - periplasmic binding protein): acts upstream of or within, IDA PMID:16385129

Genes annotated directly: involved in, IEA (15):
- kdgT (2-dehydro-3-deoxy-D-gluconate:H(+) symporter)
- yihP (putative 2,3-dihydroxypropane-1-sulfonate export protein)
- yicJ (putative xyloside transporter YicJ)
- setA (sugar exporter SetA)
- ugpC (sn-glycerol 3-phosphate ABC transporter ATP binding subunit)
- yihO (putative sulfoquinovose transporter)
- setC (putative exporter SetC)
- malK (maltose ABC transporter ATP binding subunit)
- uidB (glucuronide:H(+) symporter)
- ydeA (putative exporter YdeA)
- setB (sugar exporter SetB)
- melB (melibiose:H(+)/Na(+)/Li(+) symporter)
- manX (mannose-specific PTS enzyme IIAB component)
- yagG (putative D-xylonate transporter YagG)
- malM (maltose regulon periplasmic protein)

Complexes and other annotated entities (1):
- sgcABC sugar permease enzyme II complex: involved in, NAS PMID:1100608

Further genes annotated to more specific terms (102):
- nagE (N-acetylglucosamine-specific PTS enzyme IIABC component)
- chbC (N,N'-diacetylchitobiose-specific PTS enzyme IIC component)
- frwC (putative PTS enzyme IIC component FrwC)
- exuT (hexuronate transporter)
- yadI (putative PTS enzyme IIA component YadI)
- gntU (low-affinity gluconate transporter)
- nanC (N-acetylneuraminate outer membrane channel)
- ptsH (phosphocarrier protein HPr)
- fruA (fructose-specific PTS multiphosphoryl transfer protein FruA)
- yiaM (2,3-diketo-L-gulonate:Na(+) symporter - membrane subunit)
- agaD (cryptic galactosamine-specific PTS enzyme IID component)
- yjhF (putative transporter YjhF)
- dgoT (D-galactonate:H(+) symporter)
- cmtB (mannitol-specific PTS enzyme IIA component CmtB)
- ompL (putative outer membrane porin L)
- npr (phosphorelay protein NPr)
- ompG (outer membrane porin G)
- hcaT (putative 3-phenylpropionate transporter)
- galP (galactose:H(+) symporter)
- rbsA (ribose ABC transporter ATP binding subunit)
- chbA (N,N'-diacetylchitobiose-specific PTS enzyme IIA component)
- agaV (N-acetyl-D-galactosamine specific PTS enzyme IIB component)
- wza (outer membrane polysaccharide export protein Wza)
- mglC (D-galactose/methyl-galactoside ABC transporter membrane subunit)
- araE (arabinose:H(+) symporter)
- crr (Enzyme IIA(Glc))
- xylH (xylose ABC transporter membrane subunit)
- bglH (cryptic carbohydrate-specific outer membrane porin)
- ttdT (L-tartrate:succinate antiporter)
- mglB (D-galactose/methyl-galactoside ABC transporter periplasmic binding protein)
- glpT (sn-glycerol 3-phosphate:phosphate antiporter)
- ycjN (putative ABC transporter periplasmic binding protein YcjN)
- ulaB (L-ascorbate specific PTS enzyme IIB component)
- gntP (fructuronate transporter)
- srlB (sorbitol-specific PTS enzyme IIA component)
- ulaA (L-ascorbate specific PTS enzyme IIC component)
- manZ (mannose-specific PTS enzyme IID component)
- malX (PTS enzyme IIBC component MalX)
- rbsB (ribose ABC transporter periplasmic binding protein)
- ascF (cryptic beta-glucoside specific PTS enzyme IIBC component)
- cmtA (mannitol-specific PTS enzyme IICB component CmtA)
- rbsC (ribose ABC transporter membrane subunit)
- yiaN (2,3-diketo-L-gulonate:Na(+) symporter - membrane subunit)
- frvA (putative PTS enzyme IIA component FrvA)
- frwD (putative PTS enzyme IIB component FrwD)
- gntT (high-affinity gluconate transporter)
- gfcE (putative exopolysaccharide export lipoprotein GfcE)
- agaS (putative galactosamine-6-phosphate deaminase/isomerase)
- agaC (cryptic galactosamine-specific PTS enzyme IIC component)
- ptsN (phosphotransferase system enzyme IIA(Ntr))
- araF (arabinose ABC transporter periplasmic binding protein)
- pgaA (partially deacetylated poly-beta-1,6-N-acetyl-D-glucosamine export outer membrane porin)
- malG (maltose ABC transporter membrane subunit MalG)
- glpF (glycerol facilitator)
- chbB (N,N'-diacetylchitobiose-specific PTS enzyme IIB component)
- ulaC (L-ascorbate specific PTS enzyme IIA component)
- ptsA (putative PTS multiphosphoryl transfer protein PtsA)
- bglF (cryptic beta-glucoside specific PTS enzyme II/BglG kinase/BglG phosphatase)
- kbaZ (putative tagatose-1,6-bisphosphate aldolase 1 chaperone)
- agaB (cryptic galactosamine-specific PTS enzyme IIB component)
- alsC (D-allose ABC transporter membrane subunit)
- mngA (2-O-alpha-mannosyl-D-glycerate specific PTS enzyme II)
- rhaT (rhamnose/lyxose:H(+) symporter)
- frwB (putative PTS enzyme IIB component FrwB)
- dhaM (dihydroxyacetone kinase subunit M)
- fryA (putative PTS multiphosphoryl transfer protein FryA)
- srlE (sorbitol-specific PTS enzyme IIBC1 component)
- fucP (L-fucose:H(+) symporter)
- treB (trehalose-specific PTS enzyme IIBC component)
- frvB (putative PTS enzyme IIBC component FrvB)
- mglA (D-galactose/methyl-galactoside ABC transporter ATP binding subunit)
- ptsI (PTS enzyme I)
- chiP (chitooligosaccharide outer membrane channel)
- alsB (D-allose ABC transporter periplasmic binding protein)
- ytfT (galactofuranose ABC transporter putative membrane subunit YtfT)
- fryC (putative PTS enzyme IIC component FryC)
- araG (arabinose ABC transporter ATP binding subunit)
- dsdX (D-serine transporter)
- alsA (D-allose ABC transporter ATP binding subunit)
- ytfR (galactofuranose ABC transporter putative ATP binding subunit)
- xylE (D-xylose:H(+) symporter)
- fruB (fructose-specific PTS multiphosphoryl transfer protein FruB)
- srlA (sorbitol-specific PTS enzyme IIC2 component)
- glvB (putative PTS enzyme II component GlvB)
- ptsG (glucose-specific PTS enzyme IIBC component)
- ptsP (phosphoenolpyruvate-protein phosphotransferase PtsP)
- ompN (outer membrane porin N)
- yjfF (galactofuranose ABC transporter putative membrane subunit YjtF)
- gatB (galactitol-specific PTS enzyme IIB component)
- manY (mannose-specific PTS enzyme IIC component)
- gatZ (putative tagatose-1,6-bisphosphate aldolase 2 chaperone)
- fryB (putative PTS enzyme IIB component FryB)
- ygbN (putative transporter YgbN)
- xylG (xylose ABC transporter ATP binding subunit)
- mtlA (mannitol-specific PTS enzyme IICBA component)
- ytfQ (galactofuranose ABC transporter periplasmic binding protein)
- araH (arabinose ABC transporter membrane subunit)
- xylF (xylose ABC transporter periplasmic binding protein)
- lamB (maltose outer membrane channel/phage lambda receptor protein)
- malF (maltose ABC transporter membrane subunit MalF)
- gatA (galactitol-specific PTS enzyme IIA component)
- murP (N-acetylmuramic acid-specific PTS enzyme IICB component/anhydro-N-acetylmuramic acid transporter)
